# peeling skin syndrome 2

Organism: Danio rerio
Source: Alliance of Genome Resources disease annotations
Evidence codes: IEA electronic annotation

A peeling skin syndrome that has material basis in homozygous or compound heterozygous mutation in the TGM5 gene on chromosome 15q15.2.

Associated genes (1):
- tgm8 (transglutaminase 8): implicated via orthology, IEA based on TGM5 (Hsa)

Identifier: DOID:0070521
Synonyms: acral peeling skin syndrome; APSS; peeling skin syndrome, acral type; PSS2; TGM5-RELATED CONDITION; TGM5-RELATED DISORDERS
Parent terms: is a peeling skin syndrome
